# PMC9538974-JCB 202111137 TableS3.xlsx-AD16 EX527 Up Genes GO BP-Unnamed 64

Organism: Homo sapiens
Source: Enrichr library Rummagene signatures
Set type: gene sets mined from supplementary tables of open-access papers
Resource: https://rummagene.com/

Labelled up (16):
ABHD2, AFDN, CARMIL1, CLN6, DLG5, EPHA2, FAM20C, MAP2K2, MECP2, NLGN2, NRP2, PIP5K1C, PKD2, RORA, TUB, ZBTB7A

Study: PMC9538974
